Abnormality of exocrine pancreas physiology
Homo sapiens, Human Phenotype Ontology gene annotations

A functional anomaly of the acinar gland portion of the pancreas that secretes digestive enzymes.

Identifier: HP:0012092
Synonyms: Abnormal exocrine pancreatic function
Parent terms: is a Abnormality of pancreas physiology
Child terms with annotated genes: Exocrine pancreatic insufficiency (74)

Genes with this phenotype in their diseases (1):
- HNF1B (HNF1 homeobox B): HNF1B-related autosomal dominant tubulointerstitial kidney disease (ORPHA:93111, occasional)

Genes in whose patients this phenotype was looked for and not seen (3):
- SCNN1A (sodium channel epithelial 1 subunit alpha): bronchiectasis with or without elevated sweat chloride 2 (OMIM:613021, 0/1)
- CFTR : bronchiectasis with or without elevated sweat chloride 1 (OMIM:211400, 0/2)
- SCNN1B (sodium channel epithelial 1 subunit beta): bronchiectasis with or without elevated sweat chloride 1 (OMIM:211400, 0/2)

Further genes annotated to more specific terms (73):
ABCC8, APPL1, ARX, ATP6AP1, BLK, BRCA1, BRCA2, CCDC47, CDKN2A, CEACAM3, CEACAM6, CEL, CFTR, CHASERR, CLCA4, COX4I2, CTNS, CTRC, DCTN4, DNAJC21, EDNRA, EFL1, EIF2AK3, FCGR2A, FOCAD,
GATA6, GCK, GCLC, GSTM3, HFE, HMOX1, HNF1A, HNF4A, INS, JAG1, KCNJ11, KCNN4, KLF11, KRAS, MADD, MIF, NEUROD1, NSD2, OFD1, PALB2, PALLD, PAX4, PDX1, PRIM1, PRSS1,
PRSS2, PTF1A, PTRH2, PUF60, RABL3, RNU6ATAC, SBDS, SERPINA1, SLC11A1, SLC26A9, SLC6A14, SLC9A3, SMAD4, SPINK1, SRP54, STAT3, STX1A, TGFB1, TP53, TRMT5, UBR1, YARS1, ZNF808
